# RDH12-related recessive retinopathy

Organism: Homo sapiens
Source: GenCC gene-disease validity submissions

Genes (1):
- RDH12 (retinol dehydrogenase 12): definitive (autosomal recessive, ClinGen) PMID:12226107 PMID:15258582; strong (autosomal recessive, PanelApp Australia) PMID:15258582 PMID:15322982

Identifier: MONDO:0800099
